# resistance to chemicals: increased (nicotinamide)

Organism: Candida albicans SC5314
Source: Candida Genome Database phenotype annotations

Genes whose perturbation gives this phenotype (1):
- RTT109 (H3 histone acetyltransferase): null, homozygous diploid, classical genetics, nicotinamide up to 15 mM PMID:33155404

Parent terms: is a resistance to chemicals: increased
